Disease: neurodevelopmental disorder with or without autism or seizures
Species: Xenopus tropicalis
Database: Alliance of Genome Resources disease annotations
Description: An autosomal dominant intellectual developmental disorder characterized by global developmental delay apparent in infancy, impaired intellectual development, and speech delay. Some patients develop seizures, and may show regression after onset of seizures that has material basis in heterozygous mutation in the CUL3 gene on chromosome 2q36.
Identifier: DOID:0061147
Synonyms: NEDAUS
Parent terms: is a autosomal dominant intellectual developmental disorder; is a syndrome
Evidence codes: IEA electronic annotation

Associated genes (1):
- cul3 (cullin 3): implicated via orthology, IEA based on CUL3 (Hsa)
